Organism: Homo sapiens
Source: miEAA, NPInter mature

microRNAs (2):
- hsa-miR-1271-3p
- hsa-miR-96-5p

microRNA set: LMAN1L
